# kinetochore binding

Organism: Saccharomyces cerevisiae S288C
Source: Gene Ontology annotations
Aspect: molecular function
Evidence codes: IDA direct assay

Binding to a kinetochore, a proteinaceous structure on a condensed chromosome, beside the centromere, to which the spindle fibers are attached.

Genes annotated directly (5):
- SCC4 (cohesin-loading factor complex subunit SCC4): enables, IDA (has input CTF19) PMID:28938124
- SCC2 (cohesin-loading factor complex subunit SCC2): contributes to, IDA PMID:28938124
- AFT1 (DNA-binding transcription factor AFT1): enables, IDA PMID:16172405
- MPS1 (serine/threonine/tyrosine protein kinase MPS1): enables, IDA PMID:31405987
- STU1 (Stu1p): enables, IDA (happens during mitotic prometaphase) PMID:19952112

Identifier: GO:0043515
Parent terms: is a binding
